Organism: Homo sapiens
Source: Harmonizome dataset GO Biological Process Annotations 2015
Set type: biological process

Genes (19):
AGO1 AGO2 AGO3 AGO4 CLP1 CPSF1 CPSF2 CPSF3 CSTF1 CSTF2 CSTF3 ERN1 MOV10 NCBP1 PCF11 POP4 RNASE4 TUT1 WDR33

Gene set: mrna cleavage
Any process in which a pre-mRNA or mRNA molecule is cleaved at specific sites or in a regulated manner. (Gene Ontology, GO_0006379)
Link: http://amigo.geneontology.org/amigo/term/GO:0006379
